Organism: Caenorhabditis elegans
Source: Alliance of Genome Resources disease annotations
Evidence codes: IEA electronic annotation

Associated genes (3):
- clc-5 (Clc-like protein 5): implicated via orthology, IEA based on Pmp22 (Mmu)
- spp-11 (Leguminosin group485 secreted peptide;Saposin B-type domain-containing protein;Saposin-like protein 11): implicated via orthology, IEA based on PRX (Hsa)
- T19B10.5 (PDZ domain-containing protein): implicated via orthology, IEA based on PRX (Hsa)

Disease: Charcot-Marie-Tooth disease type 3
A Charcot-Marie-Tooth disease that is characterized by motor and sensory peripheral neuropathies caused by demyelination.
Identifier: DOID:0050540
Synonyms: CMT3; Dejerine Sottas disease; Dejerine-Sottas hypertrophic neuropathy; Dejerine Sottas neuropathy; Dejerine-Sottas neuropathy, autosomal dominant; Dejerine Sottas syndrome
Parent terms: is a autosomal dominant disease; is a autosomal recessive disease; is a Charcot-Marie-Tooth disease
